Organism: Danio rerio
Source: FishEnrichr library Phenotype GeneRIF Predicted zscore
Set type: genes predicted for the term from their co-expression with genes already linked to it

Genes (89):
abcc6a, ackr3b, adgrg6, ajuba, alcamb, amotl2a, arf1, boc, cdkn1ca, cdon, cemip2, cnn2, col11a2, col18a1a, col1a1a, col2a1a, col4a5, col4a6, col9a1b, creb3l2, cxcl12b, dld, dlx3b, dlx5a, efnb2b,
egf, epha4a, ephb4b, fbn3, fgfr2, foxc1a, fras1, frem1b, fzd2, fzd7a, fzd7b, gli1, gli2a, gli2b, gpc4, greb1, her8a, hes1, hey1, hmcn2, hoxc9a, hoxd4a, igf2bp1, ihhb, ism1,
itga8, klf6a, kremen1, krt8, lama5, lamb1a, lfng, meis1b, meox1, myf5, net1, nkx2.7, nog1, notch3, nrarpa, ntn2, pard6gb, pax9, plod1a, prdm5, ptch2, rasl11b, sec31a, sema3d, serpinh1b,
sfrp5, shhb, slit3, smo, sox21a, sparc, sulf1, tbxta, tfap2c, wls, wnt16, wnt3a, wnt5b, yap1

Gene list: pharyngeal ectoderm
